Organism: Saccharomyces cerevisiae
Source: YeastEnrichr library PPI Hubs BioGRID 2018
Set type: interaction partners of the named gene

Genes (61):
- AHC2 (Ahc2p)
- ALT2 (alanine transaminase ALT2)
- AME1 (Ame1p)
- ASK1 (Ask1p)
- ATG17 (protein kinase regulatory subunit ATG17)
- BDF1 (chromatin-binding protein BDF1)
- BFR2 (rRNA-processing protein BFR2)
- BNR1 (formin BNR1)
- BUD27 (prefoldin-like protein)
- BUL1 (ubiquitin-ubiquitin ligase BUL1)
- CDC3 (septin CDC3)
- CHM7 (phosphatidic acid-binding protein CHM7)
- CIK1 (Cik1p)
- CTF19 (Ctf19p)
- DAD1 (Dad1p)
- DAD2 (Dad2p)
- DAD3 (Dad3p)
- DAD4 (Dad4p)
- DAM1 (Dam1p)
- DSN1 (MIND complex subunit DSN1)
- DUO1 (Duo1p)
- DYN1 (dynein heavy chain)
- ERP3 (Erp3p)
- FAR7 (Far7p)
- GZF3 (Gzf3p)
- HDA2 (Hda2p)
- HMS2 (Hms2p)
- HOB2 (Hob2p)
- IRC3 (double-stranded DNA-dependent ATPase)
- KEG1 (Keg1p)
- KEL1 (Kel1p)
- LAM4 (Lam4p)
- LCP5 (small subunit rRNA maturation protein LCP5)
- MED8 (RNA polymerase II mediator complex subunit MED8)
- MFG1 (Mfg1p)
- MPS2 (Mps2p)
- MRPS17 (mitochondrial 37S ribosomal protein uS17m MRPS17)
- NAB2 (mRNA-binding protein NAB2)
- NDC80 (kinetochore-associated Ndc80 complex subunit NDC80)
- NIP100 (Nip100p)
- NNF2 (Nnf2p)
- PGD1 (Pgd1p)
- PKC1 (protein kinase C)
- RPT5 (proteasome regulatory particle base subunit RPT5)
- SEN1 (DNA/RNA helicase SEN1)
- SLI15 (Sli15p)
- SMY1 (Smy1p)
- SNF7 (ESCRT-III subunit protein SNF7)
- SNN1 (Snn1p)
- SPC105 (kinetochore-microtubule binding complex subunit SPC105)
- SPC19 (Spc19p)
- SPC34 (Spc34p)
- SPP382 (mRNA splicing protein SPP382)
- SSD1 (mRNA-binding translational repressor SSD1)
- STE50 (Ste50p)
- STP22 (ubiquitin-binding ESCRT-I subunit protein STP22)
- TAF1 (histone acetyltransferase)
- TSC11 (TORC2 complex subunit TSC11)
- TYE7 (Tye7p)
- YLR031W (uncharacterized protein)
- YPL216W (uncharacterized protein)

Set: HSK3
